# RNA surveillance

Organism: Aspergillus nidulans FGSC A4
Source: Gene Ontology annotations
Aspect: biological process
Evidence codes: IEA electronic annotation

A process that identifies and degrades defective or aberrant RNAs.

Genes annotated directly (1):
- ANIA_04530 (putative translation factor pelota): involved in, IEA

Further genes annotated to more specific terms (18):
- ANIA_00282 (uncharacterized protein)
- ANIA_00874 (polynucleotide adenylyltransferase PAP1)
- ANIA_01178 (mago nashi family protein)
- ANIA_01340 (polyadenylate-binding protein)
- ANIA_01944 (zinc knuckle domain protein)
- ANIA_02153 (3' exoribonuclease family protein)
- ANIA_03657 (exosome catalytic subunit DIS3)
- ANIA_03739 (protein snxA)
- ANIA_03812 (exosome non-catalytic core subunit SKI6)
- ANIA_04431 (KH domain-containing protein)
- ANIA_04617 (exosome non-catalytic core subunit RRP40)
- ANIA_05001 (uncharacterized protein)
- ANIA_06111 (exosome non-catalytic core subunit RRP45)
- ANIA_06244 (exosome non-catalytic core subunit RRP42)
- ANIA_07665 (putative exosome complex subunit Rrp46)
- ANIA_10406 (exosome non-catalytic core subunit RRP4)
- ANIA_11250 (exosome non-catalytic core subunit CSL4)
- rai1

Identifier: GO:0071025
Synonyms: aberrant RNA catabolic process; RNA quality control
Parent terms: is a RNA catabolic process
Child terms with annotated genes: nuclear RNA surveillance (18); tRNA surveillance (9)
